ALX4 (ALX homeobox 4)
Homo sapiens, ChEA3 tissue library, lung

Content: genes co-expressed with the factor in samples of this tissue

Co-expressed genes (300):
GABRA5, GABRB3, KRT81, NPY4R2, NPY4R, ACLY, AMIGO2, KRT87P, RSPO3, ALDH1A1, MGAT5B, AKR1B1, LGR4, ZNF280A, AKR1B10, PLOD2, RHPN2, SPINK6, SLC35B4, MID1, CPLX2, NQO1, FBXO17, AKR1C3, MYO1E,
NKX2-5, KIF3C, TRIM16, ABTB3, NRCAM, NEK4P2, GOLGA8T, HACD3, PAQR5, EGLN1, RAB10, IFT81, TRIM16L, SLC27A2, IGFL1P1, NTRK3, SLC10A4, CYB5B, NRG1, MAP7, IGFBP4, PRAME, FAM43B, RASSF10, APLP1,
SNAP25, TKT, CIB4, DNAJC22, TNFRSF1A, URI1, TBX18, BICC1, B4GALNT1, SOCS6, FAM81A, LPGAT1, GATA4, GLI1, DARS2, MLNR, IGF2BP1, RP11-415I12.2, FOXL2, PFKP, UBA2, NCOA3, GCNT3, ACBD5, LDHB,
CNNM1, KCTD15, PRYP3, MMP24, AP4E1, FADS1, IDE, SCO1, NLN, PON2, TSKU, CCT7, PRC1, PLCXD1, PDLIM5, G6PD, KRT85, SCML2, CSGALNACT1, SLC4A2, CLTCL1, TBX20, SRXN1, FANCI, HAUS6,
SCARB1, PGD, CENPV, ENO3, KRT18, IER5L, GINS1, CNTN1, IMMT, ADD2, CH17-296N19.1, MAP2K6, HOXA13, EFTUD2, STRA6, FADS2, KIF23, OFD1P1Y, UGDH, HAVCR1, FAM131C, MRPS16, ZNRF3, TWNK, HSPA2,
PDZD8, KCNH1, SMOX, RP11-294C11.11, SLC5A6, JADE3, ADGRF4, RP11-241F15.7, MSH6, ARSL, IGFL3, PCNA, CHRNA5, GPI, MRPS27, SLC39A14, SMYD5, VCP, GSR, PHKA1, HHIPL2, POLR1A, RP11-496I2.5, DIS3L, FAM169A,
ECT2, TNPO1, PNMA8A, SPR, C1QBP, ARHGAP11A, PPP2R2C, SRC, DCBLD2, C11orf86, FOXO1B, ROCK2, HSPA9, KPNA2, SLC25A13, SLC22A5, RCCD1, MAPK6, ACSL3, PAPPA, CBX8, TICRR, FBXO22, PRYP1, F2RL1,
CHST10, ZNF146, AAGAB, TSR1, EDA2R, CCT4, SEC11A, RP11-757O6.6, FBXL21P, AEN, AIFM2, SLC30A1, NIPA1, AIFM1, ATP6V1E2, INTS2, URB2, GGT1, FOXD4L1, SAE1, AHCY, NETO2, DPY19L1, LINC00328-2P, DHX34,
GOLGA8H, GEMIN4, NALF2, TIMP4, MYCLP1, RP11-501C14.7, KIFC3, RFK, PRAG1, SPATA20, GLDC, ANAPC1, CACNA1G, MRPS35, YWHAG, HKDC1, DCBLD1, UQCRFS1, MEGF8, PDE4D, TGM2, THUMPD3, MCM10, KIF11, CCNE1,
BP-21264C1.1, TRIM67, CLN6, CEP55, KAAG1, CACNG7, ITGB5, CAD, SFXN1, IBTK, IDH1, RP11-1281K21.1, DHX57, YWHAQ, HSPA4, CCT2, PKM, RP11-173M1.5, PARD3, IPO7, RAD50, GEMIN5, MTIF2, C1QL4, TIMELESS,
CLPX, SPAG5, TP53I3, STK32B, TRIM28, CDC25B, DNA2, SLC51B, FOXD3, WDCP, DNM1, ESCO2, SEC23IP, ZNF281, PHLPP2, SLC35F6, ATP8A2P1, EIF2S3, IARS2, NIPA2, PTPRJ, TLCD4, SEBOX, CD99L2, HSPD1,
DHX9, WDR35, PBK, RHBDL3, CEBPZ, PNMA2, ADGRG6, DDX46, GTPBP4, FDXR, SRSF1, SNX18P13, GPRIN2, CSE1L, MEIS3, PHF23, RP5-862P8.2, NLRP2, CDC27, LONRF2, HCN2, EHBP1, MINPP1, LRP3, ANKEF1
